Variola virus glutaredoxin (gene: Q2L)
Homo sapiens, Enrichr library Virus-Host PPI P-HIPSTer 2020

Set type: human proteins that interact, or are predicted to interact, with a virus or viral protein
Resource: http://phipster.org/

Genes (9):
- AHCY (adenosylhomocysteinase)
- GLRX (glutaredoxin)
- GRB2 (growth factor receptor bound protein 2)
- SRC (SRC proto-oncogene, non-receptor tyrosine kinase)
- STAT1 (signal transducer and activator of transcription 1)
- STAT3 (signal transducer and activator of transcription 3)
- SUMO2 (small ubiquitin like modifier 2)
- VARS1 (valyl-tRNA synthetase 1)
- VCP (valosin containing protein)
